Organism: Homo sapiens
Source: Enrichr library Cancer Cell Line Encyclopedia
Set type: genes highly expressed in a cancer cell line relative to other lines
Resource: https://portals.broadinstitute.org/ccle/home

Genes (113):
- ACADSB (acyl-CoA dehydrogenase short/branched chain)
- ADGRB2 (adhesion G protein-coupled receptor B2)
- AKAP5 (A-kinase anchoring protein 5)
- ALDH8A1 (aldehyde dehydrogenase 8 family member A1)
- ALOX5 (arachidonate 5-lipoxygenase)
- ANKS1B (ankyrin repeat and sterile alpha motif domain containing 1B)
- ART3 (ADP-ribosyltransferase 3 (inactive))
- AVIL (advillin)
- AZGP1 (alpha-2-glycoprotein 1, zinc-binding)
- B4GALNT4 (beta-1,4-N-acetyl-galactosaminyltransferase 4)
- BMX (BMX non-receptor tyrosine kinase)
- BRINP3 (BMP/retinoic acid inducible neural specific 3)
- C22orf31 (chromosome 22 open reading frame 31)
- C5orf58 (chromosome 5 open reading frame 58)
- CBLN2 (cerebellin 2 precursor)
- CCKBR (cholecystokinin B receptor)
- CCM2L (CCM2 like scaffold protein)
- CDH22 (cadherin 22)
- CDH24 (cadherin 24)
- CHST1 (carbohydrate sulfotransferase 1)
- CHST9 (carbohydrate sulfotransferase 9)
- CLUL1 (clusterin like 1)
- COL15A1 (collagen type XV alpha 1 chain)
- COL2A1 (collagen type II alpha 1 chain)
- CRLF1 (cytokine receptor like factor 1)
- CRYM (crystallin mu)
- DCAF12L1 (DDB1 and CUL4 associated factor 12 like 1)
- DCHS1 (dachsous cadherin-related 1)
- DLX5 (distal-less homeobox 5)
- DOK6 (docking protein 6)
- DYNC1I1 (dynein cytoplasmic 1 intermediate chain 1)
- ECEL1 (endothelin converting enzyme like 1)
- ELMOD1 (ELMO domain containing 1)
- ENPP6 (ectonucleotide pyrophosphatase/phosphodiesterase 6)
- ETV7 (ETS variant transcription factor 7)
- FAM13A-AS1 (FAM13A antisense RNA 1)
- FAT3 (FAT atypical cadherin 3)
- FBN3 (fibrillin 3)
- FGF7 (fibroblast growth factor 7)
- FOXI1 (forkhead box I1)
- GFI1B (growth factor independent 1B transcriptional repressor)
- GNAT3 (G protein subunit alpha transducin 3)
- GPM6A (glycoprotein M6A)
- GRIK2 (glutamate ionotropic receptor kainate type subunit 2)
- HDAC9 (histone deacetylase 9)
- HEPACAM2 (HEPACAM family member 2)
- HMX1 (H6 family homeobox 1)
- HMX2 (H6 family homeobox 2)
- IPCEF1 (interaction protein for cytohesin exchange factors 1)
- ITPRID1 (ITPR interacting domain containing 1)
- KCNAB3 (potassium voltage-gated channel subfamily A regulatory beta subunit 3)
- KISS1R (KISS1 receptor)
- KRTAP3-1 (keratin associated protein 3-1)
- LINGO2 (leucine rich repeat and Ig domain containing 2)
- LMO3 (LIM domain only 3)
- LOC100379224
- LOC100505832
- LOC100506013
- LOC283547
- LOC285548
- LOC90834
- LRAT (lecithin retinol acyltransferase)
- LRP1B (LDL receptor related protein 1B)
- MEGF11 (multiple EGF like domains 11)
- MORC1 (MORC family CW-type zinc finger 1)
- MSTN (myostatin)
- NRG3 (neuregulin 3)
- NRTN (neurturin)
- NSG1 (neuronal vesicle trafficking associated 1)
- NSUN7 (NOP2/Sun RNA methyltransferase family member 7)
- OTX2 (orthodenticle homeobox 2)
- PALMD (palmdelphin)
- PCDH19 (protocadherin 19)
- PCDH20 (protocadherin 20)
- PIRT (phosphoinositide interacting regulator of transient receptor potential channels)
- PITX2 (paired like homeodomain 2)
- PLD5 (phospholipase D family member 5)
- PLPPR4 (phospholipid phosphatase related 4)
- POU2AF2 (POU class 2 homeobox associating factor 2)
- POU2AF3 (POU class 2 homeobox associating factor 3)
- POU2F3 (POU class 2 homeobox 3)
- PPFIA2 (PPFI scaffold protein A2)
- PSD2 (pleckstrin and Sec7 domain containing 2)
- RELN (reelin)
- RGS13 (regulator of G protein signaling 13)
- RNPC3 (RNA binding region (RNP1, RRM) containing 3)
- RTKN2 (rhotekin 2)
- SAMD5 (sterile alpha motif domain containing 5)
- SHISA8 (shisa family member 8)
- SMR3B (submaxillary gland androgen regulated protein 3B)
- SOSTDC1 (sclerostin domain containing 1)
- SPART-AS1 (SPART antisense RNA 1)
- SPINK6 (serine peptidase inhibitor Kazal type 6)
- SPMIP5 (sperm microtubule inner protein 5)
- SPSB4 (splA/ryanodine receptor domain and SOCS box containing 4)
- SYCE3 (synaptonemal complex central element protein 3)
- TAMALIN (trafficking regulator and scaffold protein tamalin)
- TFAP2B (transcription factor AP-2 beta)
- TIGD4 (tigger transposable element derived 4)
- TLL1 (tolloid like 1)
- TMEFF2 (transmembrane protein with EGF like and two follistatin like domains 2)
- TPR (translocated promoter region, nuclear basket protein)
- TRIM36 (tripartite motif containing 36)
- TRIM58 (tripartite motif containing 58)
- TRPC6 (transient receptor potential cation channel subfamily C member 6)
- UBE2QL1 (ubiquitin conjugating enzyme E2 QL1)
- VCAM1 (vascular cell adhesion molecule 1)
- VPS45 (vacuolar protein sorting 45 homolog)
- ZCCHC12 (zinc finger CCHC-type containing 12)
- ZNF204P (zinc finger protein 204, pseudogene)
- ZNF254 (zinc finger protein 254)
- ZNF620 (zinc finger protein 620)
- ZNF713 (zinc finger protein 713)

Gene set: NCIH1048 LUNG
